Organism: Homo sapiens
Source: GTRD 20.06 (part 2 of 2)
Method: at least one ChIP-seq meta-cluster of the factor in the promoter, -1000 to +100 bp from the transcription start site

Bound genes, continued:
NEU1, PAX2, FAM131C, CRYM, GOLT1A, SACM1L, TADA1, CLK1, ZNF136, SNURF, PKDCC, ZSCAN16-AS1, ZNF750, PLEKHA8, EZR, PKIB, C6orf120, RAB9B, KIAA1217, GPC1-AS1, TMTC2, EHMT1, NENF, KCND3, MAFG,
LMNTD1, ENSG00000279296, AC022098.2, SYN2, MATCAP2, NR4A3, AP002815.1, EEF1DP1, ELL3, LINC03146, ANO2, ARMCX5-GPRASP2, TGFB1I1, SLC25A39, LEKR1, PDZD8, ACSL6-AS1, SIX4, EXOC3L4, AL161772.1, TRAK1, TMPRSS13, ERICH6B, CDKN2A, MARK1,
ENSG00000266527, EXOSC3, RSPO2, SNX25, BAZ1B, ENSG00000234261, VAMP4, AP001363.2, KIF14, ENSG00000105889, CCT4, PRUNE2, SYTL1, ZNF385A, ENSG00000228791, IFFO2, RASSF6, HSDL1, KDM2B, PARD3, MRPL17, TAF3, SVIL, ENSG00000227195, CDC25B,
MAP4K3, PLOD2, SRCIN1, SLC11A2, MRPL57, TTPA, WWOX, MGRN1, CEP170B, TRAF6, PUM2, SPAG17, RNA5SP152, MIR4512, LINC02722, CEPT1, ARHGEF2-AS2, ELOVL6, RNU6-1013P, PEX11G, COL9A3, ENSG00000274934, PTN, NAV2, GALNT1,
ENSG00000250256, KIF26B, B4GAT1-DT, RNU6-1306P, DIPK1B, ENSG00000227946, DUSP3, NEUID, LINC02777, FOS, NSL1, FOXJ3, SMIM35, ZNF561-AS1, TTLL4, FAM110B, TTK, EXOSC10, THSD4, TNFRSF11B, ANXA2, CYSTM1, CCNE1, PRDM8, RIPOR2,
ANKRD13C-DT, VAV3, SIX2, AC078909.1, ARHGAP5, ANKAR, PRRC1, STARD10, ZDHHC13, AC124067.4, FEZ2, KRT80, SLX9, NSA2, TP53I11, ARL14EPP1, NTN4, STX19, RGMB-AS1, CTNND2, CHST12, MANBA, MICB, TIGIT, ENSG00000255606,
TNRC6C, SUV39H1, CMTR1, ASB15, SNRNP35, ENSG00000197099, NAALAD2, TNS2-AS1, TMEM74B, ECRG4, B4GALNT1, SLC49A3, KRABD2, ZCWPW1, FBXL20, PTGIS, MALAT1, AOX1, OSBPL1A, ENSG00000264538, MVK, EOMES, AL049840.4, ENSG00000213888, EPB41L4A,
AC006213.2, RASGRP2, NOC3L, NR2C1, ACSS3, NEMP2-DT, FOXN3, LAMTOR5-AS1, EDEM1, RSRP1, EXT1, ENSG00000228274, IMP4, PCDH7, GRM5, MAFA, SH3YL1, DONSON, AC009336.2, AC121761.2, C2CD3, MALL, COMMD3, TDRKH-AS1, AMOT,
ENSG00000254275, PTPRO, BMP4, VSNL1, HOXC12, B3GALNT1, ENSG00000230428, MIR3168, NELFB, AL772337.2, DAP3, CNMD, UBE2N, DYNC1LI1, ADORA3, ENSG00000225510, ENSG00000231703, TTI2, ADIRF, DLL1, TRIM14, CMAHP, BCAM, TMED2, SMIM14,
RINL, E2F4, GRIK5, ENSG00000226445, ARSG, TSTD1, MOXD1, HPSE, SLC2A9, ENSG00000260156, ZNF655, AC007991.3, PVALB, PKM, NHEJ1, ESAM-AS1, PEX5L, SMAGP, AP003068.1, NEFH, POLDIP3, PIAS2, ZSWIM6, PPM1K, CGNL1,
PLD2, NDUFB3, ENSG00000260910, NR4A2, CRKL, ITPR1-DT, BTF3, VIM-AS1, SS18L1, HIP1, KIRREL3, PNPLA7, C2CD4A, ESPL1, MYL12B, P3H4, MOGAT3, IFITM10, RMDN3, RNU6-563P, TMC7, SRP14, RFX3, DPY19L1, KCNJ4,
PITX1, AC027237.4, ENSG00000226239, SCCPDH, ZNF8, UBE2E1, SPRYD7, SORCS2, ZMYND8, GIHCG, XPO6, GLYCTK, MBNL1, SNRPD1, ENSG00000246334, ZNF529, CIB2, NUCB2, RALGAPB, PGAM5, TBX5, CCNE2, UBQLN1-AS1, KLF5, APLP1,
TANGO6, TLN1, HOXA10, DGAT2, AGK-DT, PFKFB1, CFAP20DC, PRLR, MADD, CLYBL, KIAA0513, MIR4256, LMCD1, ALAS1, COLGALT1, SEMA3C, MIR4435-1, LARGE1, SLC41A1, KBTBD4, SPNS2, MIPOL1, HHATL, ENSG00000266955, TUBB2B,
PSMG3-AS1, PIK3C2G, AC135050.1, SOCS7, ENSG00000178882, CCPG1, LINC01354, INTS14, LINC02762, PRICKLE2, IGSF3, GIGYF2, INPP5D, MTX2, PNRC2, ERCC4, ALDH3A2, TTC3, AL139123.1, INAVA, RFK, MIR4492, GPC1, TMEM221, PDGFA,
LOC107985532, CELF3, CEP68, EPB41L4A-AS3, KCNIP1-AS1, AC002310.4, TH, DIRC3, PELO-AS1, FKBP1A, ENSG00000279257, TRERF1, MAST1, PLEKHB1, ADAT3, ARHGEF11, NALT1, PTPN18, CYP1B1-AS1, FMN1, NPTXR, ENSG00000175170, HOXC11, MIR210HG, MAP7-AS1,
REXO4, ENSG00000235189, SYNCRIP, TMC1, SELENOM, CLCF1, SPAG4, ENSG00000258104, CDC42EP3, KITLG, OLFM3, HS6ST2, AL049594.1, ENSG00000169093, NFATC2, INHBB, AC003009.1, BCL3, SOBP, DAZAP1, GNG5, FAM168A, SLC25A20, PLAC1, HIF3A,
IGSF8, SEC22B, RPS27A, LTBR, MOB3A, PHF19, LMX1B, REPIN1-AS1, CCDC174, ENSG00000257327, ADHFE1, LMBRD1, DUSP13B, PBX2, MON1A, LARGE1-AS1, ATP1A1-AS1, MFAP4, SLC25A45, ENSG00000233937, SLC25A23, CIAO2A, SH3BP5, DNAJC2, PCDH10,
DPYSL2, LINC00473, AC004160.1, SLC25A16, SLCO3A1, BTNL9, ENSG00000259130, CFAP97, SEC23A-AS1, AC127002.2, PLEKHH3, PIK3R1, DTX4, RNF19B, ENSG00000277013, TBC1D16, CTNNA2, AANAT, THUMPD2, ZNF530, PLEKHA6, WAC, AQP4, FBLN1, MZT2A,
L1CAM, ENSG00000248337, ENSG00000229625, CCDC92, LPAR3, VPS72, UBA1, RNF224, PAK3, USP36, SYT9, IL36RN, LOC101926907, ENSG00000215154, KPNA7, C3orf52, RASA3, ENSG00000235910, AC114956.3, SPINK2, ENSG00000229715, CDC14B, PACC1, TFG, HSP90AB1,
CFAP263, ZEB2, NTRK1, MACC1, SNORA16A, CCDC40, ENSG00000280104, C11orf52, DCAF5, BBOF1, SGO1, DGKE, TXNDC12, ENSG00000264644, SUV39H2, STRN4, ENSG00000214265, NAGS, ATAT1, FOXB1, ENSG00000282933, PRAC1, ENSG00000280040, MECOM, KMT2A,
UBQLN4, IL4R, LOXHD1, COMMD3-BMI1, UBOX5, FBXW2, SHISA8, CTAGE7P, RNMT, POFUT1, NDUFC2-KCTD14, PROX1, PROS1, CASP7, ENSG00000267662, SLC25A22, ME1, KCNQ1DN, GDPGP1, ASF1B, HENMT1, TRIM71, ULK3, ARHGEF25, MIR3621,
ARL6IP4, MED19, GAB2, RNVU1-27, NLRC5, PCBP2, TICAM2, FANCB, COPS7B, TCERG1, ACSL4, NIPAL2, MIR5684, TRPC1, ENSG00000253125, LRIG2, CSTPP1, PIGP, ENSG00000279689, SARAF, TMOD1, TMEM40, PRR5L, ENSG00000260404, BTAF1,
NEGR1, TRMT9B, AC099684.3, AL392172.1, UPP1, TMEM163, GDF6, CCDC183, GLRA1, C1orf185, LZTFL1, RRBP1, APOB, PAH, ENSG00000235035, AOX2P, RBL2, CTDSP1, NCAM2, CDS1, PIGF, SYNGR2, TFEB, SNORA26, ENSG00000263627,
ANXA2R-AS1, CA2, FUNDC2, KANK2, TPRG1, SCO1, HOXD4, LTN1, HAAO, LDAH, CD101-AS1, SPPL3, IQCK, GALC, ARHGAP33, CYP4B1, FKBP4, AC026688.2, AC087623.2, ERN1, LMO7-AS1, TSHZ1, LAMC2, ENSG00000272894, HRK,
LINC00240, LINC01547, RNU6-813P, SOCS6, IFNGR1, ENSG00000226580, CIMIP1, TJP2, RECQL4, FAF1, BDKRB1, NDUFV2-AS1, HELZ, FDXACB1, LFNG, KMT5B, BSG, ENSG00000245330, OGFRL1, UBB, ENSG00000239556, GSX1, MIR3190, RAC3, VAMP7,
N4BP3, STAC, PROSER2-AS1, PLEKHG2, NKAIN3, LOC105372988, BMPR1B, SHISAL2B, AHCYL2, TNFRSF10A-DT, EPAS1, ENSG00000253395, TMEM63A, ENSG00000249249, WDR27, ENSG00000231196, FXN, EBAG9, AP001267.4, MYBL1, PKD1L2, IRX3, KLHL24, NKX2-3, MYRIP,
TGFBR2, NFAT5, LOC105377155, CNBD2, CTCF, ENSG00000105793, PCSK7, CD22, SUN1, ENSG00000004866, SLC38A1, PRMT5, ENSG00000229204, CHD1, UTP3, GSTO2, ENSG00000282718, ENSG00000228624, S100A2, LINC01291, YARS1, TIAM2, AL031848.1, NIT2, UBE2D1,
ENSG00000260729, ENTREP1, AC055811.1, FBXO36, ANGPTL2, FOXL1, OGDH, CTBP1-DT, GATA5, RABGGTA, CCR5AS, TNFRSF10A, ZNF100, PNO1, DPH1, GBA1, GSPT1, MTAP, SNX33, ERCC1, ATP23, FMC1, ILK, POU4F1, PROSER2,
EIF4G2, SERPINB8, LOC105370455, NFATC4, XNDC1N, NDEL1, ENSG00000276431, COMTD1, H3P32, ATP5F1B, CBLN3, RMC1, BOK, ESAM, ENSG00000258566, BSPRY, SPG11, SCN9A, PFDN4, ENSG00000271707, ENSG00000272869, BMPER, PTH1R, ABT1, NACAP8,
XPNPEP1, CRMP1, ZNF775-AS1, C10orf95-AS1, ENSG00000259023, DRG2, HDAC5, ADNP, DDC, CECR2, CRYBG2, DHDH, DAD1, TTBK2, ARHGEF19, ENSG00000253552, HOXB4, PSMD13, FICD, SMYD3, HRH2, PCDHAC2, VAMP2, CTNNB1, AL138760.1,
KCNA3, ZNF140, PRUNE1, ING4, AMIGO1, SOX14, GOLGA5, ABCC8, PPFIA3, MED29, RGS3, WTIP, PLSCR3, SYCP2, LRRC27, PLXNC1, PARN, POLR2I, CFAP276, GFRA2, JUND, ENSG00000256035, ENSG00000268869, ENSG00000282527, CACNA1G-AS1,
ALDH3B2, PLAC9, ARHGAP24, SLC24A1, AKNAD1, EML6, MTMR4, RALYL, AC018730.1, ZNF419, DLC1, AL589990.1, LINC01762, TRPC7, RELL1, KDM1A, ST6GALNAC3, DUTP3, HOXA6, PTHLH, FER1L4, KIF2C, HNRNPM, ENSG00000279971, R3HCC1,
ATP6V1G2-DDX39B, PTGS2, LINC02997, SLC25A12, TMX4, USP42, CKS1B, GPR137, NMD3, ZNF574, TTC23L-AS1, GCNT2, SCRT1, QDPR, CLDN4, HOPX, ABHD12, PAMR1, ZIC1, CYYR1, ENSG00000232212, ENSG00000236751, RGS5, ENSG00000245281, ZBTB20,
EPCAM, ZNF746, B3GALT9, GINS1, ENSG00000258325, DTWD1, CCL27, ZNF461, PLAA, MADCAM1, DUSP8, PCOLCE, PRRC2B, ENSG00000203546, SNTB2, EIF2AK1, NSD3, UMODL1, LRRC8E, ZNF652-AS1, KLHDC8A, PIN1, BCL2L2, GMDS-DT, SSBP4,
KRT8, ENSG00000250103, TMEM245, CEBPA-DT, VTI1B, ENSG00000252787, AL133346.1, ABHD17C, ENSG00000125695, AQP3, BACH2, AC006299.1, MIS18BP1, ACIN1, LOC105372969, KCTD12, MFSD1, DNAJC25-GNG10, ENSG00000228007, SNORD19, TIFA, CARD10, GRID2, KHK, MIR550A2,
TMC5, DCLK1, MYH10, ELK2AP, C20orf204, PCSK1, USHBP1, ZFAND6, COPS8, CTSH, GTF2IP12, CALN1, LOC124903956, ACVR1B, ZFP36L1, NME1-NME2, MIR1273C, ZGPAT, ENSG00000272822, ARPC5, TBCB, ENSG00000280904, KCNH3, SGCA, CH25H,
TGFBI, HBQ1, DDX5, ZNF292, HMGCLL1, OBSL1, LOC124904039, ENSG00000230641, NRN1, AC087239.1, GNAQ, TCF4, ANKFY1, CLMB, MTBP, AGGF1, LMX1A, TMPRSS4, SLC18B1, FAM162A, SH3BGRL2, MIDEAS-AS1, RNU4-41P, PDE2A-AS1, VDR,
MRM3, PTPRD, SHFL, PPP1R9B, SCFD2, FOXN2, LRRC26, CSRP1-AS1, PRAC2, RAB2A, RAB14, RECQL5, TXNRD2, ENSG00000272931, MPPE1, RASAL1, AC008406.3, HGD, FANCL, FAM219A, CCRL2, KCNC2, RNF213, BSCL2, ELF1,
GABBR2, MMADHC, ACBD5, AL162595.2, LINC02361, NFIC, QSER1, FGD5-AS1, ARHGEF3, RNU6-951P, ZNF133, ENSG00000149557, WDR11-DT, AC025048.1, ZNRD2, HTR1B, APCDD1L-DT, ATP1B3, SLC25A35, RAB27B, IRX4, CCN1, GON4L, ENSG00000280177, MBL1P,
ZNF385D, ENSG00000273654, ETV4, ITGA4, AP003419.3, NSFL1C, AC008438.2, PDE4D, LINC01391, RPL32P30, UBE2Q2P1, WDR45, PLSCR1, ARHGAP22, PDE2A, AC126773.6, DEGS1, RNU7-134P, NAAA, RABEP2, ASCL1, MEGF9, ARL4A, USP2-AS1, ZCCHC12,
ARHGEF16, ENSG00000233806, ENSG00000253172, PPP1R16B, AC004080.4, PNRC1, TMEM267, LARP7, AC104461.1, DMRTA2, MYH11, WDR74, UXT-AS1, TUT4, CERKL, NFX1, AC093152.1, VPS13D, AP000640.1, MIR4754, LRRN2, MEIS2, AC097724.1, DUS1L, TMEM232,
CD320, XXYLT1, SLC19A3, ZNF672, ENSG00000278966, SH3RF2, RN7SKP114, ENSG00000224896, VTN, GTF2H3, G3BP2, AL109976.1, NR2E1, ADAP2, AGPS, TMEM117, AP2A2, CHODL, FAAH, TRIM7, FPR1, IRF5, AL133387.1, SERPINI1, MARCHF8,
LOC100128833, TRIP12, UTRN, ATN1, SLC25A30, STK32C, ASXL1, FAR1, PDXK, DOCK9, AP000697.1, AC080188.1, MSL1, POLR3E, BLTP2, MARVELD1, LINC03013, TIMM50, DCAF11, TMX2, MAP3K10, PEAK1, SLC12A5-AS1, LYST, ENSG00000279378,
MED16, LYPD3, GEMIN4, TMEM266, DPP4, FXR1, PIGG, ARFRP1, TMTC1, ENSG00000241143, ENSG00000280893, OVOL1-AS1, FAM184B, LRIG1, NUDT5, AMOTL1, CDC25A, ENSG00000258677, TTC21A, C4orf33, ZNF75A, LNP1, KIAA1191P2, AC092567.1, ENSG00000233825,
MYC, RIOX1, AC009336.1, ENSG00000274732, ENSG00000225978, NDUFA10, PTDSS2, EIF2AK2, BMF, CLPB, ENSG00000226419, PARD3B, OST4, CPQ, DDX54, AC005013.1, SIX5, LRRC8C-DT, ERAP2, TRAPPC2B, SHC4, HLA-DMA, AMT, FIGNL1, RNU6-800P,
TMEM170B, SCAT2, JAM3, DLX1, ADIPOQ, KIAA1328, ENSG00000115239, SOX13, AC009065.1, FBXO11, SLC4A8-AS1, RPS5, RPL12P25, BNIP3L, RPL7P30, MCOLN1, MED25, RNF166, VPS51, AC009148.1, AC125603.1, AC090617.1, RAB11FIP5, AGK, ASB8,
MLLT10, GGACT, PLA2G4E-AS1, CCNL1, ENSG00000232065, NUTF2, TCEA1, LINC01266, ADGRL4, ACSF3, AC005288.1, RRN3P1, PRR7, FREM2, AC126177.3, LOC124902860, RERE, EPS8, ENSG00000248092, ESYT2, ENSG00000259609, SLC25A51, HTRA2, SLC67A1, NFASC,
GPRC5C, STAM2, LDHA, BATF, CCDC159, LINC00869, BEND3, AUP1, ING3, AC008734.2, NOL4, CENPT, IDH1-AS1, HK1, AMZ1, AC124069.1, SLC39A14, GPR199P, PCDH8, ENSG00000227203, RBM22, PPP1R26, ENSG00000188002, RSRC1, SERPINB9,
IDNK, IER5, ANKRD31, DDX50, ARHGEF7, SMAP1, ENSG00000268744, BMPR2, RREB1, CCDC172, RCAN3, RAG1, GRHL2, SMIM14-DT, HMGA2, LHFPL2, SVOP, ZNF614, SALL2, DYNC1I1, ZFP42, EIF3G, NAB1, MIR4540, ENSG00000274702,
SLC1A4, IQANK1, EFHC1, ARNT2-DT, AL138885.2, FBXO34, AC092431.1, UBQLN1, SUGCT, ARHGAP32, TSPEAR, NDUFS6, SACS, ENSG00000112541, ARSD, MIR503, ENSG00000236352, ENSG00000261423, RCN1, SLC39A3, ZNF711, RPL36AL, PIP5K1A, LOC107984948, ITFG2-AS1,
ENSG00000273004, LINC02288, ENSG00000255236, CRYGEP, HES7, RHBDL2, AP006287.2, ATL2, MAPKAPK3, MIF4GD, ENSG00000260469, ENSG00000245526, ENSG00000268107, AL590666.3, AC242426.3, ENSG00000228236, ST3GAL3, FOXI2, TMEM185B, ENSG00000224637, MRPL3, CLSTN2, ALG10B, AMN, CALM1,
SP110, TSPAN12, SNED1, SLC36A1, STON1-GTF2A1L, CSRP1, LINC02532, CZIB, UBXN8, ENSG00000283142, ENSG00000229766, KLHL21, NPPB, MCEE, ELFN2, NPLOC4, MTUS1, TRABD2B, CHPT1, STIM2, SRD5A3-AS1, MLNR, ZFPM2, ENSG00000265916, AC007656.2,
ENSG00000247317, PYGO2, B3GNT2, SAR1B, HCP5, BRD2, KHNYN, RNU6-9, LRRC47, LOC124907880, KMT2B, GMFB, ACVR1, HOXB7, MND1, SLC19A2, AL080317.1, ZNF281, CCDC61, OTOP2, ZMYND11, AC009088.3, MRPS27, CFAP119, KRTAP5-14P,
SLCO2A1, ENSG00000231160, TMEM14C, PAXBP1-AS1, TMEM105, WASHC5, HADH, TECPR1, C1orf53, RTL8B, UQCRC2, AC073314.1, CERS1, ZC3H12C, CHSY1, C1orf159, CCND1, TBR1, AMPD3, ZNF609, CNIH3, UBALD2, CREG2, PRDM6, SLC33A2,
COX17, WNT2B, CDIPTOSP, RNU6-1105P, AC006238.1, CASTOR3P, ANKRD1, RPS10-NUDT3, DNAJC11, FERRY3, CLCN3, ENSG00000261575, FEV, GREB1, DARS1-AS1, MIR211, NBPF1, TBC1D5, USP12, KCNG3, NFIB-AS1, GPER1, DUT-AS1, IGFBP6, HEBP2,
TES, LY6S-AS1, AC027801.3, CAPN1-AS1, FAM111A, WWTR1-AS1, COPS8-DT, MECR, CHRM3, FAM222A, ACVR2B, SPRING1, STEAP2-AS1, COQ8B, AC093072.1, SMAD3, BET1L, ENSG00000141858, CRYZL2P, FMO9P, TNFAIP2, OVOL2, DOK4, AC090589.2, ZNF366,
ORMDL3, AC084018.1, PANX1, FAM171A2, AC092653.1, LOC105370670, BAZ2B, ENSG00000274265, CDK18, ENSG00000270136, TUBA1A, PDE6D, RNF144B, LINC01730, ENSG00000176124, DDX47, AEBP1, TM2D3, PIGT, GAS2L1, KLK11, RNVU1-2, RGS22, KCNJ5, AC004241.4,
AC010729.2, HOMER3, CCDC192, MCM10, STON2, MYOCD, OGT, CRYZL2P-SEC16B, EIF4E3, ACBD4, BAIAP3, NME1, LEPR, MARCHF7, PATZ1, ENSG00000224086, TTC5, DCP1A, RSBN1, SCHIP1, B3GLCT, TGS1, NAA10, IDE, CDH10,
RICTOR, MEX3A, PRTG, POLE2, GRHL2-DT, PRKCE, BEND5, AC010761.5, KDM6B, ACOX3, SLC16A6, AL031665.2, GAS5, AFG1L, SVIP, SNORD114-1, CSTF2T, SLC44A2, ENSG00000256514, ENSG00000279692, TACO1, TRAM2-AS1, SPARC, DYNC1I2, NCF4-AS1,
ENSG00000279725, LOC105374971, TBC1D22A, PLAAT3, KRTAP5-AS1, RNU2-2, WARS2, GNB1, APBB2, VGLL4, SHANK2, ENSG00000283234, AL512625.2, RNA5SP283, LINC01728, MYORG, AC097639.1, AKAP10, ENSG00000184220, BNIPL, ENSG00000273154, ANKS6, SNHG21, STRIP1, ADCY6,
E2F1, RAB26, GGA1, POPDC1, RGMA, USP33, LRRC37A3, SIRT1, ENSG00000227141, RABEP1, ENSG00000244649, CPAP, SNTG1, LINC02130, AC135178.4, EEFSEC, UPK2, ROBO3, UPP2, RPL7, RBPJL, LOXL1-AS1, AL592431.1, AC005920.1, ENSG00000270982,
ENSG00000275372, USP44, FAM13A, PMEPA1, ESRRG, OPHN1, RUBCN, GPR158-AS1, LRATD1, THEM6, ADD1, ZNF227, ZNF44, MIR1207, ZNF433-AS1, EPN2, ENSG00000234690, DDR1, AL158847.1, LRRC24, RNF39, RNF43, C1orf87, ENSG00000254233, AL157400.3,
AP5B1, ZNF485, AMOTL2, F8, SSR4P1, NRXN1, POLL, NOX4, NDRG1, LMO2, CALCR, ESPN, ENSG00000242737, TPGS1, LEMD2, GJC3, PPP2R5C, RET, PHF23, ARRDC1, IFRD1, CFAP46, TIGD1, ENSG00000232057, CTSB,
TMEM134, MRC2, SNX13, ENSG00000251537, TTBK1, PCID2, VMP1, ENSG00000255568, ENSG00000253852, MARCHF1, AC092944.1, RASEF, ZBTB7C, REV3L, FOXP4, ENSG00000215237, HERC6, CLSTN3, RDH10, DTNA, NOTUM, MIR153-1, ZMYM3, TNFRSF11A, SPAG9,
PSMA3-AS1, LBX1, AC119427.1, SRI, MTUS1-DT, C14orf93, XPC, ZNF440, ENSG00000235151, CLDN2, DHX40, ENC1, SLC25A6, TLE4, ENSG00000265008, MTDH, LRRC4B, FRA10AC1, CDV3, AL132655.3, AL354892.1, AC087749.2, AL023693.1, ENSG00000283332, LINC02984,
CCDC85C, ENSG00000228450, CXXC4, HSPA1A, FRS3, MED4, NTF3, BCAT2, KRT18P46, GRAMD1C, TFDP1, MISP3, SLC16A3, VARS1, SP8, PDZRN4, PTPRE, LPIN3, TSR3, VIRMA, SIM1, FILIP1L, HOXA13, TSLIG3B, ADAMTS15,
TGDS, SMARCA2, HOXB-AS1, SHROOM3, LBX2-AS1, AF111167.1, BNC2, NIPSNAP2, MICAL2, FEZF2, AL049780.2, LINC02709, NBN, LMO7, CSGALNACT2, DNAH3, CKAP4, DLG4, GPLD1, P2RY6, DNAH14, GRIK3, CELF1, MMP10, ENSG00000256987,
SLC28A2-AS1, FOXG1, LINC00620, RHBDL3, ENSG00000237753, TJP3, GNB2, AGTPBP1, LUZP2, PICART1, SLC39A13, ENSG00000279005, LGR6, POMGNT1, PDP1, CHST11, YTHDC1, APC2, AC026691.1, ENSG00000269811, TMIGD3, SPDYA, ENSG00000159712, SMIM12, CLK3,
AC091045.1, SNORD13, GFM2, RAB12, ENSG00000233797, TIGD7, MYO1D, ZFHX2, SIPA1, ENSG00000228903, KIFC3, NDUFAF6, RNF19A, FYN, FTSJ1, MIR124-1HG, MYO16, ENSG00000234695, RLF, ISM1, LHFPL4, C11orf97, DNAI1, LINC01852, HOXD8,
ENSG00000230084, MMP9, CNTNAP4, CC2D2B, REV1, CPPED1, FAM133A, SERAC1, ENSG00000228265, LOC112268411, RPL19P14, MMP25, ZNHIT6, CDKN2C, NCMAP, PKIG, EFNA1, TRIAP1, CRACD, SCRN3, LGALSL, LINC03100, ENSG00000223745, TMEM45A, FZD2,
FEZF1, SPSB4, ESR1, NHSL1, PRDM1, ENSG00000235663, SDHAF3, TMT1B, ZNF451, NKIRAS2, DYNLT4, VPS11, LIN28A, AC064807.3, ENSG00000249378, GPR180, ESRP2, MAPK4, ZEB1-AS1, CISTR, ENSG00000205794, ATP6V1G2, PITPNM3, OSBP2, ALDH3B1,
GALNT7, SFRP2, RUFY2, ITGB4, MFSD6, KIRREL1, ENSG00000214900, AXL, ENSG00000260803, HDAC7, ZDHHC12, DNAH11, EBPL, C10orf67, CSRP2, GMPR, HAGH, CHMP4C, VRTN, CUL3, AC145207.7, FBXL18, SRSF1, MIR5708, SALL4,
PALS2, KCNA1, BHLHE22-AS1, LOC124904546, DNAAF10, GGH, SNHG11, ENSG00000214369, ENSG00000268858, LINC01978, AGPAT4, SNX19, LINC02293, ASTL, LOC105370802, TBX5-AS1, UBR1, ALDH1A3, DPP7, COPZ1, MXI1, CDH26, CDC123, VWA3B, PRR15L,
ADAMTS10, LARP1, PPP4R1, CYB561, NHLRC2, ENSG00000272662, STK32A, ZER1, USP11, HAUS4, PROM2, ENSG00000225442, XKR6, AC010976.1, MIR3663HG, TTC14, PCED1B, NPNT, FBXO25, ENSG00000264589, PLEKHN1, RAD9A, LINC00261, MAGI2-AS3, TANK,
CXXC4-AS1, FOXRED2, RHOH, GPNMB, TFF2, AXIN2, CAPN8, ENSG00000124224, WDR6, EPHA7, SELENBP1, NEIL2, FMC1-LUC7L2, PIP4K2B, ENSG00000228801, RHOXF1P1, ENSG00000177337, LRRFIP1, EAF1, AC008966.2, TMEM9, HPGD, MATN3, ENSG00000272677, PRLHR,
MMP16, CYB561D1, MIR124-2HG, LOC646012, LOC124907890, C17orf100, CDC14A, THAP10, PRKCH, GADL1, AL450344.3, PABPC4, IGDCC4, ENSG00000120709, VSIG10L, ZNF221, ACY1, RXFP3, PLIN3, TOB1-AS1, PIGO, CDK5, ENSG00000231468, PLCB3, AL162386.2,
ZNF18, CHD1L, DPCD, AATBC, COPS7A, MECP2, LGALS1, ENSA, ENSG00000144455, SDAD1P1, PDE4A, FHDC1, BOLA3-DT, TMEM11, TMEM144, GLI3, NEUROD1, TRAF4, LINC02983, DMKN, IFT43, PACS1, BCL2L2-PABPN1, AL162311.3, POFUT4,
CCHCR1, SENP6, FXYD6-AS1, CRELD2, FBXO48, ARL6IP6, TAF1D, LCORL, FGF20, SLC35E1, DMXL1, CNTNAP2, ENSG00000225864, ENSG00000251675, DAP, ENSG00000279205, TMED8, LOC124904522, ZNF282, BPGM, INSR, BRINP3, ATP2B1, ZBED8L, CCT3,
ARAP1, TJAP1, LOC105372165, PATL2, NELL2, WDR35-DT, TUBB, AC005332.4, SPTB, ACBD7, CCDC177, PLA2G3, ENSG00000259155, GNPTG, RESF1, VWDE, MTERF4, KRT18P57, IRF9, LUCAT1, GALNT3, PRDM12, RAB3IP-DT, TCF7, SRPK2,
PSMD10, IL1RN, ENSG00000279446, AC080013.5, MAT2A, PPFIA2, COL12A1, AL161937.1, OTOF, SNHG28, CA12, PTP4A1, NTAQ1, SFT2D3, ENSG00000255136, NADK, TLE6, TRAFD1, RPS15AP29, NDST1, TIMM29, FAM151A, SF3B5, MIR3188, EPC2,
ZNF622, ACADL, ADAM19, VIRMA-DT, AL121768.1, SIRT2, AC003986.2, PARD6B, B3GNT3, WWC2, ZEB2-AS1, FOXB2, COL4A4, ZHX3, MASP1, TMEM38B, RARA, ZNF671, OCLN, TNS1, POU3F1, RCAN1, AL022318.1, PTPRG-AS1, VLDLR-AS1,
TBX15, PSMD14-DT, ENSG00000235280, GCN1, AC008572.1, IRF4, FAM229B, SKOR1, ERGIC1, WFDC13, MOSPD2, AL583839.1, ENSG00000228044, OTUD1, AAR2, BMERB1, SOCS2, PRKAR2B, TET2, PPT1, AC009365.4, TGM1, VEZF1, RPL31, AC009126.1,
ARF3, NEFM, PITX1-AS1, PITX2, TIMMDC1, GSTP1, CRACDL, LGR4, CT75, AGBL5, ANK3, TRBJ2-1, GIRGL, ENSG00000283000, TAFAZZIN, AC243960.3, DRC10, ENSG00000264148, TEX22, DNMBP, AQR, ARL10, MAGI3, UCN, ENDOU,
CORO1C, ENSG00000213204, RRP8, ENSG00000254699, FMO1, GNB1-DT, LHX1, MEOX2, CUL4A, DELE1, ITPRID2, HMGB1, AC068205.2, TLCD1, ENSG00000258658, NXPH1, ZFAND1, RPS6KA2, ENSG00000186301, RC3H2, DSG2, EHD4, EXTL3, AMER3, ZNF436,
RPL13P2, RPRM, ARHGAP6, OSTM1, PBRM1, KLHL5, MIR7156, FBXL17, PJA2, SYT17, ZNF721, GPM6A, TMEM259, AGFG2, B4GALT7, PKP1, SPOPL, SEMA5A, ENSG00000233639, RNA5SP160, CDH5, MRPL58, ENSG00000231881, PTGES2, AKT1,
TAMALIN, MAP1B, ADPRM, FBLN2, LINC00485, HSPA13, ENSG00000251508, MTSS2, GALNT12, IL6ST-DT, AFAP1L2, NKX2-1, ATPAF2, CPLX1, NKILA, AL356859.1, YTHDC2, ZC3H18, CHRAC1, CD82, PSMF1, CDH23, NECTIN4, ANKRD13C, PGM5P3-AS1,
ENSG00000257126, ENSG00000259475, ENSG00000274269, JAKMIP1, BFSP2-AS1, BIRC3, SMARCA5, MARCHF10-AS1, CSAD, HLA-DQA1, UBE2O, ALPK1, NFKBIB, ANO4, CAND2, ZNF664, CCDC97, MAPT, TMPRSS11F, DZIP1L, RUSC1, EFCC1, RBM45, PRKAG1, TBX2,
LRRC56, AL606537.1, ZBTB18, BMP2K-DT, MITF, IVNS1ABP, LPP, MCIDAS, NEBL, EVA1A, ENSG00000253549, ENSG00000256725, MDM4, CD59, GLYATL1-AS1, ENSG00000276576, STX16, NFKBIZ, NEURL4, ENSG00000254732, AHI1, NEUROG3, ENSG00000273674, AC123595.2, TUBA4A,
SORBS2, ADARB1, BBS4, TNIP3, LOC105373888, ENSG00000225422, MCM7, AJUBA, TUBB8, MTCL1, BICDL1, GLDC, CARMIL2, SEMA4A, PGAM1P5, RAMP2, ANKH, LMBR1, ANKRD50, Y_RNA, CARD14, NR2F6, TPD52, NKX3-2, RPL12,
AC027682.6, PTGR3, SEZ6, ENSG00000197536, AC021491.1, TMEM68, NR2C2, SGMS2, PIGC, RNF125, ANXA9, RGCC, RAB25, ERAP1, RBM5, TSPAN10, ABLIM2, CHAC1, AKR1B1, TMEM147-AS1, AC007881.3, NPAS3, LOC107986951, GREM1, EVX2,
CNOT8, HMGN3, COL9A2, MFN2, RNF41, APBA1, ENSG00000280406, ZMYM4, SUGT1P1, CFAP68, STEAP2, LOC100422399, S100PBP, CS, MIF4GD-DT, ENSG00000264545, LHX6, ENSG00000258457, GNAL, PSTK, CAP1, TCIRG1, GRID2IP, PRRT2, TOB2,
SLC2A1, TRIM9, ZNF37BP, HOXB2, PLCD1, ENSG00000228956, LOC101928796, LINC02205, APOLD1, RBM17, RBM12B-DT, AC012531.1, FHL1P1, DCXR, HAUS1, FIP1L1, PSTPIP2, RHOBTB3, CNIH1, LOXL3, MBD6, TMEM121, ADAM15, MCM9, CSK,
TAB3, ENSG00000228918, TTC23L, CENPW, STAT1, CEP131, MEF2C-AS1, ZNF710, TBX3, IGHEP1, DNAJC22, MICOS10, PICALM, WWC1, FHL2, GTF3C3, TBC1D23, AC008543.5, BDNF, DNAAF5, RFX4, KIAA0586, BTBD7, WBP4, TRBV30,
AC020891.1, ASAH1, RNF14, LOC100128770, HMGB1P50, OSBPL9, NDC1, ACSL3, MPHOSPH10, HNRNPA0, DNAJC16, ENTPD5, AC010223.1, RHOBTB2, LOC105371956, CCDC6, NKAIN1, SLC23A2, PKN3, LPAR1, PTPN4, VSTM2B, ENSG00000269516, NUDT3, LIPG,
VMA22, FLI1, ZNF649-AS1, AC138207.4, MSI2, SH2B2, IL11RA, ARHGEF2, AC000035.1, FANCI, MAN1C1, RAB4B, SDCBP, ADAP1, ENSG00000262879, SH3TC2, MEMO1, WWTR1, LOC124902727, CTNNAL1, LINC01780, C6orf58, PALS1, SYT14, TRIB1,
TTC28, DST, CROCC, KRT7-AS, MCRIP2, CDC42SE1, GAPDHP22, CNTFR, USH1G, TEX14BP, GNAS, AC114489.1, AL161785.2, KRT7, ENSG00000244153, PRDM16, SNAI2, LOC105369728, MARCHF6, FBXO10, CRAMP1, DGLUCY, PHACTR2, ABCA3, CELF6,
RTKN, CCDC14, ZNF860, WDR73, PSD4, LAMTOR2, FGD3, SCAND3, ENSG00000258033, LINC01305, EIF4H, MRPS14, GORASP1, RING1, NKX2-8, RAD51AP1, FANCA, ENSG00000246250, ENSG00000266149, AC018926.2, FOXK2, ECH1, KIRREL3-AS3, RNA5SP60, ANKRD49,
RTTN, ANAPC4, CAMTA1, CHST13, RNF170, CAMP, UTP4, RTN4, AK6, DCLRE1A, BANCR, LLGL1, IRF2BP1, VEPH1, SLC40A1, ST8SIA4, ANK2, VIM, APLN, SNX8, MIR4733, LOC100533631, IGF2, CFAP65-AS1, GPR158,
NECTIN1, UBR2, PRSS27, ZFR, SERPINB6, GRAMD2B, SNCB, PTP4A2, EPPK1, GATA2, RBCK1, C10orf105, ENSG00000226767, NFIB, LOC100505942, MIR545, ZNF148, AL117335.1, FAM222B, TRPC6, ZNF775, PSMD6, CEMIP, SLC20A2, SMARCD2,
ENSG00000270149, ENSG00000279673, ENSG00000266865, TTC21B, KCND2, DOP1B, CPVL, GALNT16, FKBP2, RNF225, PHOX2A, AVPI1, ENSG00000276609, CLVS1, TBCC, SOCS4, ID2-AS1, RRM1, GSE1, PHF10, ENSG00000267046, VGLL3, COMMD8, MIR124-2, PAQR5-DT,
CNIH3-AS2, UNC5B, CDC37, ARHGEF10, TAL1, TSLP, LINC01101, AHI1-DT, NEMP2, ST3GAL5, ETHE1, C1orf94, STX18, VIPR1, UBE2W, ERG, KATNIP, OTUD6B-AS1, KEAP1, NUP54, ZNF384, TXN2, AC022509.4, CTBP1, LINC02587,
DOK7, FABP7, TCF7L2, AC135388.1, NR1H2, AL691482.3, MGST3, MN1, SYN1, DRD1, TSPAN5, TBC1D8, SH2B1, SH3TC2-DT, SLIT3, ENSG00000275198, GLIPR1L1, ZNF785, NR0B2, ENSG00000267191, CYGB, LOC124900372, LINC00216, ARL14EP, PRDM15,
ENSG00000232504, ZNF410, TEAD3, FBXO15, TFF1, HOXB1, TSC22D2, ZFYVE1, LOC124900275, DYSF, NOXA1, MAPK14, ADAMTS14, CCR3, TRPA1, IQGAP2, HECA, ENSG00000269547, ABRACL, AC083843.2, MRPL46, LINC02611, COL4A2, NOCT, IRX6,
NUF2, RBMS2, KIF9, ENSG00000242797, LINC00881, AGRN, NNT, UBTF, SLC9D1, SZRD1, FSD1L, MAHAC, RGL1, TMEM98, SLC30A4, ARV1, HTR5A, EDEM2, BAD, ZC3H15, ENSG00000128438, ENSG00000283619, SCNN1A, MXD3, LINC02614,
TRIM56, PITX3, ENSG00000241636, ZNF219, SLC12A8, GPR37, LCIIAR, POU2F3, LOC127814295, CDH20, SGK1, ECHDC2, ATP7B, AC055716.3, COMMD6, AC144450.1, FMN2, GAP43, KLF3, FHIT, IKZF2, ENSG00000186854, TRPM3, ENSG00000273129, SLC45A4,
POLK, IKBKB-DT, MAP4K4, AC008115.3, DPYD, WDFY2, CELSR1, ENSG00000234279, SLC8A3, LOC100419928, FLOT2, DDX51, LRRC4C, RABAC1, ASTN1, TBC1D4, SCP2, ATG101, TATDN3, AC025539.1, ENSG00000245156, FRY, GLOD5, GIT1, TESMIN,
SYT12, SRRM2-AS1, ENSG00000254140, UFSP1, MTA3, LOC400622, WDR59, VPS26C, ITGA2, FBRS, S100A12, MOB3B, ENSG00000198106, DENND6B, ARB2A, ENSG00000235159, PRKG1-AS1, LINC01508, FZD10-AS1, EIF2AK4, STEAP1, AL596087.3, HIC1, ENSG00000253923, ITGB5,
NUP85, RAB2B, SYT7, PITPNC1, LSP1, RAB37, CHKA, LINC01336, PHAX, ITPK1, EPB41L1, CHST6, ZC3H6, DEPDC1-AS1, HNRNPD, ENSG00000235010, ITGA6, C17orf114, OSGIN1, ZNF704, MORF4L1, SPRED1, ST7-OT4, SLC7A2, CAV2-DT,
SUOX, LPIN1, TBC1D2B, PIGM, FRMD4B, CUL4B, VPS37D, TGIF1, AC106789.1, CTU2, ENSG00000228288

Factor: CTBP2 (C-terminal binding protein 2)
